Pteropus vampyrus: curated Gene Ontology annotations
Source: UniProt-GOA
Evidence codes: ISS sequence or structural similarity

extracellular exosome (cellular component, GO:0070062)
- APOE (Apolipoprotein E): located in, ISS

extracellular region (cellular component, GO:0005576)
- APOC1 (Apolipoprotein C-I): located in, ISS
- APOE: located in, ISS

extracellular vesicle (cellular component, GO:1903561)
- APOE: located in, ISS

mitochondrial inner membrane (cellular component, GO:0005743)
- MT-CYB (Cytochrome b): located in, ISS

multivesicular body, internal vesicle (cellular component, GO:0097487)
- APOE: located in, ISS

melanosome organization (biological process, GO:0032438)
- APOE: involved in, ISS
